Transcription factor: OTX1 (orthodenticle homeobox 1)
Species: Homo sapiens
Database: ChEA3 tissue library, liver
Content: genes co-expressed with the factor in samples of this tissue

Co-expressed genes (300):
ETV4, SP5, SAC3D1, PLK1, SNRPB, ATIC, EPOP, PPM1G, FERMT1, RNASEH2A, MNX1, IL17REL, EIPR1, SOX12, SMPD4, CDT1, AURKA, CCT7, DHRS2, PRMT1, MCM3, AC018463.5, ISL2, SNRPA, AIFM3,
PYCR1, RALY, GTPBP3, TCF24, OLA1, MRGBP, TUBG1, TMEM201, CCDC137, ADISSP, PTGES2, SACK1D, PRPF6, MAMSTR, RCOR2, TEDC2, NME1, CDC20, EHMT2, CCNO, VAX2, MZT2A, SMYD5, NME2, PODXL2,
IPO4, FBL, BIRC5, CCT3, GMNN, PAFAH1B3, EEF1E1P1, KPNA2, THAP4, ACD, DQX1, SLC29A4, PSMB5, LGR5, KLHL14, MCRS1, APEX2, HOXA3, SAE1, AATF, GALR2, USP39, SMIM45, CEP131, SAP130,
LSM4, ZSWIM5, NDUFS5P2, DDX54, TEAD4, NLE1, FOXRED2, RP11-1281K21.1, NUCLEOLIN, DCTPP1, RP11-241F15.7, ASPSCR1, COPS7B, SLC4A11, COL6A4P1, H2AX, SMARCD1, ADAM11, HOXD1, VWA5B2, SMARCB1, REXO4, NELFCD, COASY, SSC4D,
TTLL4, BSG, RPL8, CDCA5, E2F1, NUDC, CDC6, RP11-197B12.1, CS, RRP9, PIGU, RPL27, CCDC86, RNF220, SNRPC, TAS1R1, SGTA, MYBL2, RP11-496I2.5, KREMEN2, TYMS, DNAAF5, RECQL4, RAD54L, TONSL,
PHYHIPL, ANKRD54, NR2C2AP, PSRC1, NUP62, NT5C3B, DUSP26, NPM3, ALYREF, XRCC1, EFTUD2, DTYMK, G6PC3, CERS1, ITPA, RPS5, FARSA, RUVBL2, ATAD3A, RPUSD1, TBCB, KIF18B, RMI2, RPS27A, CCT4,
RAVER1, ANAPC7, SNU13, RPS2P5, LSM2, UTP18, DDX27, UBE2S, ABCB9, DGAT2L7P, FANCA, NOB1, IGLVIVOR22-1, YDJC, XRCC6, C1QBP, ZNF581, NOC2L, PIF1, CENPM, CCDC34, RP13-685P2.7, CYB5B, DYNC2I2, SAPCD2,
UNG, CHAF1B, TAF6, CENPO, SLC25A6, FOXK2, POP7, AP000351.13, SPHK1, SARS2, EMC8, MZT2B, ARHGAP39, SNX18P12, HEY1, UBE2C, ANO7, CDKN3, CYCSP6, TRAIP, GGCT, RP11-146E13.5, FREM1, CDCA3, TOMM34,
FOXM1, PDCD2L, SLC2A6, PTBP1, HDAC1, PIERCE1, MAST1, SLC25A19, NCLN, CENPA, MRPL30, AIFM2, FOXQ1, ASF1B, MYBBP1A, SMARCA4, RPL18, PPM1H, NABP2, RP11-557C9.3, BMP4, TLX2, PIMREG, VARS1, RPL19,
CD320, PHB1, RPS19, APEX1, LMNB2, UBE2T, DLX1, COL9A3, POU2AF3, REEP4, PRDM12, LYRM4, CSNK2B, SOX9, EIF4A3, SHOX2, CPNE1, NANS, PKMYT1, POLD1, ADRA2C, GTSE1, RPLP1, GNG4, KHSRP,
NAA10, ADRM1, PELP1, DHX37, RPS7, TROAP, RP4-595K12.2, ZWINT, CNOT9, RPS2, PHPT1, TOMM40, GPHA2, NRBP1, SRM, RRP1, CENPV, PRMT5, GPRC5D, HSPBP1, B4GAT1, URM1, PSMC4, UHRF1, CDK4,
STK32C, SLX9, SLC39A4, TUBB4B, ZBTB12, HDAC11, CHCHD2, GINS1, RUVBL1, FAM181A, ISYNA1, DLX4, PAK4, CDCA8, KRTAP3-1, BPIFB6, SEMA3B, RPL27A, KB-1125A3.14, CTB-50L17.10, GRWD1, POLD2, KATNB1, BYSL, PSMG3
